Organism: Drosophila melanogaster
Source: Gene Ontology annotations
Aspect: biological process
Evidence codes: IMP mutant phenotype

Genes annotated directly (1):
- CG14427 (uncharacterized protein): involved in, IMP PMID:38922850

Further genes annotated to more specific terms (2):
Rab35, tsl

GO term: regulation of apical constriction involved in ventral furrow formation
Any process that modulates the frequency, rate or extent of apical constriction involved in ventral furrow formation.
Identifier: GO:0110073
Parent terms: is a regulation of gastrulation; is a regulation of cell morphogenesis; is a regulation of actin filament-based movement
Regulates: regulates apical constriction involved in ventral furrow formation
Child terms with annotated genes: positive regulation of apical constriction involved in ventral furrow formation (2)
